microRNA set: mir-194
Organism: Homo sapiens
Source: miEAA, miRBase Family precursor

microRNAs (2):
- hsa-mir-194-1
- hsa-mir-194-2
